# grandchildless

Organism: Drosophila melanogaster
Source: FlyBase phenotype annotations (phenotypic class, or the anatomical structure affected)
Aspect: phenotypic class

A phenotype in which all offspring are sterile. Typically, this is due to maternal effect sterility resulting from defects in pole cell development.

Genes whose perturbation gives this phenotype (16):
- ovo (ovo): ovo<amk> PMID:10648246; ovo<Δa2> PMID:10648246
- vls (valois): vls<2> PMID:28306055; vls<4> (recessive) PMID:2492966; vls<2> (recessive) PMID:2492966; 2 more
- gs(1)N26 (grandchildless N26): gs(1)N26<1> (heat sensitive); gs(1)N26<1> PMID:10831043
- Lasp (lasp): Lasp<y45> PMID:19036801
- par-1 (par-1): par-1<k06323> (recessive) PMID:10830165
- osk (oskar): osk<1> (dominant) PMID:19036801
- gs (grandchildless): gs<1> (heat sensitive)
- gs(1)N41 (grandchildless N41): gs(1)N41<1> PMID:10831043
- Tm1 (Tropomyosin 1): Tm1<eg9> PMID:22157816
- spir (spire): spir<Z2-4614> PMID:17546078
- mars (mars): mars<91> (partially) PMID:19174464
- vas (vasa): vas<unspecified> (recessive) PMID:2492966; vas<1> PMID:28306055
- csul (capsuleen): csul<e00797> PMID:16753561; csul<P> PMID:17164419
- tud (tudor): tud<2R-415-19> (recessive); tud<B45> PMID:16971472; tud<B42> PMID:16971472; 3 more
- stau (staufen): stau<unspecified> (recessive) PMID:2492966; stau<1> PMID:28306055
- pcs (parcas): pcs<gs> (cold sensitive) PMID:12091316; pcs<gs> PMID:16987509

Identifier: FBcv:0000378
Parent terms: is a phenotype
